Organism: Homo sapiens
Source: miEAA, miRBase Cluster precursor

microRNAs (2):
hsa-mir-3119-1, hsa-mir-3119-2

microRNA set: chr1 170151378 170151462
